Organism: Homo sapiens
Source: Enrichr library Azimuth Cell Types 2021
Set type: marker genes of a cell type
Resource: https://azimuth.hubmapconsortium.org/

Genes (10):
CACNA2D1, GABRQ, LAYN, PTPRC, RALYL, SEMA6A, SLA, SST, TH, TRHDE

Gene list: Sst+ GABAergic Neuron 7 CL0000617
